Gene set: hsa-miR-3689a-3p
Species: Homo sapiens
Database: Harmonizome dataset TargetScan Predicted Conserved microRNA Targets
Link: http://www.targetscan.org/cgi-bin/targetscan/vert_70/targetscan.cgi?mirg=hsa-miR-3689a-3p
Set type: microRNA
Association: target gene-microRNA associations predicted using conserved miRNA seed sequences
Measurement: association by computational motif search

Genes (249):
GDI1, PLEC, KDM4E, IQGAP1, MIP, CORO2B, TMEM63C, FLT1, RALB, CAPN6, LORICRIN, KCNK16, NASP, SYN2, HRH2, LHX4, APOC3, ATP1B4, FIZ1, PRMT6, PPP1R9A, TMEM101, TYRO3, SAMD4A, HPCAL4,
NCKAP1L, CPSF7, FNIP1, VAMP1, COL11A2, LINC02898, CYFIP2, CIC, ATXN1L, ARID2, NPAS3, PODXL, PRRT2, ADAMTSL1, ZRANB1, PCBP2, ZNF740, NIPBL, KCNIP1, ABHD4, ATP7B, TMED10, ZNF384, SETD7, RUNDC1,
KHDRBS1, ELK1, NDST1, CALCR, SMAD3, ZNF385A, ZNF358, SMG6, CHTF8, ZHX3, TBXA2R, GPD1, MTFP1, UNC5C, GNA12, DERL1, LHB, FNDC5, HMGCLL1, ZCCHC17, ZCCHC8, SLC36A3, CCDC178, GPX3, RASSF8,
NAV1, TRIB1, FBRS, ZNF554, SSH2, NPTX1, ZNF282, GFRA2, NCOA5, MYH14, CBX5, SLC2A4, MSN, ATOSB, FXR2, GALE, TDRKH, PAPOLG, GPR39, FAM117A, MARCKSL1, ZNF654, PTPN3, CELSR2, RNPEPL1,
MBD6, THRA, FPGS, PBX2, STX5, ANKRD52, USP31, RASGRF1, CORO1C, UBAP2, LRP4, KALRN, FURIN, NLGN3, DAPK2, KLHL17, AKAP6, AAK1, YPEL2, MAP3K14, SCN4B, AHDC1, BARX2, FIMP1, ST3GAL4,
CACFD1, MBOAT2, LZTS3, MYD88, FHDC1, CHD2, TSHZ3, CTNND1, CORO2A, EML6, PRKACA, LRRC59, RAB5B, MAPRE2, WASF2, NALF2, EEIG1, RELT, ZKSCAN2, SLC17A7, EIF4EBP2, COL1A1, CNNM1, BTBD9, TSPAN18,
ATP6V1C1, NTN1, TSPAN33, FAM117B, PIP4K2C, NMNAT2, PADI2, SF3B3, SLC35A2, ZC3H12B, PARVA, TNKS, SPRN, SCARF2, RAB15, ZNF512B, TINAGL1, DIS3, DLG2, KCNC4, LDLRAP1, CHRM1, SYT6, PACS1, ZCCHC24,
PCNX3, LRRC20, SYNGR1, DAGLA, ABHD2, ERF, ZNF76, TNS1, BCAT2, CXCR5, VAMP2, MMP19, KIF17, FA2H, EHD3, MCHR1, CASP2, LINC03040, TNS2, GPR83, PDXP, FBXO10, UBN2, TADA2B, LRRC8E,
MARVELD1, PIP4K2B, BAZ2A, NRF1, FZD4, HNRNPU, CTDSPL, ADCY6, EMX1, PTPRT, ZNF710, SPRY4, ATP6V1C2, ATF7, POPDC1, HEPACAM, LDLRAD3, TENM4, ADCY1, LMX1B, PSD4, C19orf47, KAZN, KCND1, CNOT6L,
RALGPS1, TTBK1, HOXB8, SLC12A4, ARHGEF4, SYNJ2BP, KLF13, CALN1, INTS6, DDX6, RLIM, IGFBP5, GPR173, RNF222, TANC2, CRY2, ATG12, ZNF618, GDF11, FMN1, ZNF609, SDC3, SYT2, SH3TC2
